Organism: Gallus gallus
Source: Gene Ontology annotations
Aspect: biological process
Evidence codes: IBA biological aspect of ancestor; IEA electronic annotation; ISS sequence or structural similarity; NAS non-traceable author statement; TAS traceable author statement

Genes annotated directly (4):
- ASL (argininosuccinate lyase): involved in, TAS; IEA; IBA
- ASL1 (argininosuccinate lyase 1): involved in, TAS; IEA; IBA
- ASS1 (argininosuccinate synthase 1): involved in, IEA; IBA; ISS
- OTC (ornithine carbamoyltransferase): involved in, NAS PMID:9792920; IBA

GO term: L-arginine biosynthetic process
The chemical reactions and pathways resulting in the formation of arginine, 2-amino-5-(carbamimidamido)pentanoic acid.
Identifier: GO:0006526
Synonyms: arginine anabolism; arginine biosynthesis; arginine formation; arginine synthesis
Parent terms: is a arginine metabolic process; is a glutamate family amino acid biosynthetic process
